Disease: Postaxial Polydactyly
Species: Homo sapiens
Database: Rat Genome Database disease ontology annotations
Identifier: DOID:9003071
Parent terms: is a polydactyly
Child terms with annotated genes: Guttmacher syndrome (2); Postaxial Polydactyly, Type A9 (1); Postaxial Polydactyly, Type A1 (4); Postaxial Polydactyly, Type A10 (1); Postaxial Polydactyly, Type A6 (1); Polydactyly-Macrocephaly Syndrome (1); Megalencephaly-Polydactyly Syndrome (1); Postaxial Polydactyly, Type A8 (1); Postaxial Polydactyly, Type A7 (1)
Evidence codes: IAGP association of genotype and phenotype

Genes annotated directly (17):
- AMER1 (APC membrane recruitment protein 1): IAGP from ClinVar PMID:19079258
- ATRX (ATRX chromatin remodeler): IAGP from ClinVar PMID:10995512
- BBS12 (Bardet-Biedl syndrome 12): IAGP from ClinVar PMID:20827784
- BCL11A (BCL11 transcription factor A): IAGP from ClinVar PMID:25741868
- CAMK2B (calcium/calmodulin dependent protein kinase II beta): IAGP from ClinVar PMID:28492532
- CC2D2A (coiled-coil and C2 domain containing 2A): IAGP from ClinVar PMID:16199547
- CEP290 (centrosomal protein 290): IAGP from ClinVar PMID:25741868
- EFCAB7 (EF-hand calcium binding domain 7): IAGP from ClinVar PMID:25741868
- EP300 (EP300 lysine acetyltransferase): IAGP from ClinVar PMID:25741868
- GLI3 (GLI family zinc finger 3): IAGP from ClinVar PMID:20672375; IAGP from ClinVar PMID:25741868
- KIAA0825 (KIAA0825): IAGP from ClinVar; IAGP from ClinVar PMID:25741868
- KIF1A (kinesin family member 1A): IAGP from ClinVar PMID:25741868
- OFD1 (OFD1 centriole and centriolar satellite protein): IAGP from ClinVar PMID:25741868
- OGT (O-linked N-acetylglucosamine (GlcNAc) transferase): IAGP from ClinVar PMID:25741868
- PIK3CA (phosphatidylinositol-4,5-bisphosphate 3-kinase catalytic subunit alpha): IAGP from ClinVar PMID:18829572
- SETD5 (SET domain containing 5): IAGP from ClinVar PMID:25741868
- SOS1 (SOS Ras/Rac guanine nucleotide exchange factor 1): IAGP from ClinVar PMID:17143285

Genes annotated directly: IAGP from ClinVar (5):
CCND2, GATAD2B, GLI2, PDE6D, USP9X

Further genes annotated to more specific terms (9):
CIBAR1, GLI1, HOXA13, IQCE, LOC107126288, MAX, MYCN, RPGRIP1L, ZNF141
